Tyrosinemia Type I
Rattus norvegicus, PathWhiz, Enrichment Map gene sets

Identifier: PW000182
Note: members projected from human orthologs

Genes (13):
Aldh3a1, Aoc1, Comt, Dbh, Dct, Ddc, Fah, Got1, Haao, Hgd, Maoa, Mif, Tyr
